Organism: Canis lupus familiaris
Source: Gene Ontology annotations
Aspect: biological process
Further genes annotated only to more specific terms: 499
Evidence codes: IBA biological aspect of ancestor; IEA electronic annotation; ISS sequence or structural similarity

Genes annotated directly (1):
- FTH1 (ferritin heavy chain 1): involved in, ISS

Genes annotated directly: involved in, IBA (128):
- A0A5F4BYG2
- A0A5F4DJ18
- A0A8I3MEB8
- A0A8I3MJ04
- A0A8I3MZ69
- A0A8I3NBQ9
- A0A8I3NC47
- A0A8I3NC81
- A0A8I3NCC9
- A0A8I3NLE9
- A0A8I3NMC5
- A0A8I3NMZ3
- A0A8I3NXZ7
- A0A8I3P160
- A0A8I3P8D5
- A0A8I3P8G0
- A0A8I3PA04
- A0A8I3PA43
- A0A8I3PAT1
- A0A8I3PBW9
- A0A8I3PC17
- A0A8I3PCW8
- A0A8I3PD52
- A0A8I3PEJ6
- A0A8I3PEY3
- A0A8I3PGR6
- A0A8I3PHA1
- A0A8I3PJA3
- A0A8I3PJU2
- A0A8I3PLF8
- A0A8I3PMW7
- A0A8I3PNA9
- A0A8I3PNK5
- A0A8I3PPR0
- A0A8I3PQG0
- A0A8I3PQG9
- A0A8I3PQH6
- A0A8I3PQI2
- A0A8I3PR59
- A0A8I3PT34
- A0A8I3PU84
- A0A8I3PV57
- A0A8I3PV73
- A0A8I3PV77
- A0A8I3PVD6
- A0A8I3PWL5
- A0A8I3PWU2
- A0A8I3PXF0
- A0A8I3PYZ4
- A0A8I3PZI8
- A0A8I3PZJ6
- A0A8I3PZK4
- A0A8I3PZP2
- A0A8I3PZT7
- A0A8I3Q0R2
- A0A8I3Q1A0
- A0A8I3Q1C8
- A0A8I3Q1P0
- A0A8I3Q2A2
- A0A8I3Q2E3
- A0A8I3Q2N2
- A0A8I3Q2U3
- A0A8I3Q2Y7
- A0A8I3Q2Z3
- A0A8I3Q3A7
- A0A8I3Q3I3
- A0A8I3Q3V1
- A0A8I3Q3W5
- A0A8I3Q448
- A0A8I3Q4H6
- A0A8I3Q4J6
- A0A8I3Q548
- A0A8I3Q7D6
- A0A8I3Q7F6
- A0A8I3Q8T5
- A0A8I3QAN0
- A0A8I3QGF6
- A0A8I3QKP2
- A0A8I3QLC2
- A0A8I3QLE3
- A0A8I3QPN8
- A0A8I3QQH7
- A0A8I3QTA1
- A0A8I3RQ40
- A0A8I3RX63
- A0A8I3RZG8
- A0A8I3S0D9
- A0A8I3S2F7
- A0A8I3S2T4
- A0A8I3S5D2
- A0A8I3S5N2
- A0A8I3S5Q7
- A0A8I3S5Z5
- A0A8I3S6I5
- A0A8I3S6P2
- A0A8I3S747
- A0A8I3SBH7
- A0A8I3SCG6
- ACKR3 (atypical chemokine receptor 3)
- ANKRD22 (ankyrin repeat domain 22)
- ASGR1 (asialoglycoprotein receptor 1)
- ASGR2 (asialoglycoprotein receptor 2)
- CD2 (CD2 molecule)
- CLEC17A (C-type lectin domain containing 17A)
- CLEC4F (C-type lectin domain family 4 member F)
- CLEC4G (C-type lectin domain family 4 member G)
- E2RGQ8
- E2RMZ5
- IGKV4-1
- IL19 (interleukin 19)
- IL20 (interleukin 20)
- IL24 (interleukin 24)
- IL26 (interleukin 26)
- LOC100682670 (uncharacterized LOC100682670)
- LOC484865 (C-type lectin domain family 4 member G-like)
- LOC612180 (immunoglobulin lambda variable 1-40)
- LY9 (lymphocyte antigen 9)
- MILR1 (mast cell immunoglobulin like receptor 1)
- P01618
- PGLYRP1 (peptidoglycan recognition protein 1)
- PGLYRP2 (peptidoglycan recognition protein 2)
- SLAMF1 (signaling lymphocytic activation molecule family member 1)
- SLAMF7 (SLAM family member 7)
- SLAMF8 (SLAM family member 8)
- SLAMF9 (SLAM family member 9)
- TRDV3
- VPREB1 (V-set pre-B cell surrogate light chain 1)
- VPREB3 (V-set pre-B cell surrogate light chain 3)

Genes annotated directly: involved in, IEA (152):
A0A8I3MUT0, A0A8I3NB07, A0A8I3P4A1, A0A8I3P952, A0A8I3RZ11, AGTR1, AGTR2, AIRE, B2M, BDKRB1, BDKRB2, BMPR1A, C3, C5, C6, C7, C8A, C8B, C9, CCL1, CCL13, CCL14, CCL16, CCL17, CCL19,
CCL2, CCL20, CCL21, CCL22, CCL23, CCL24, CCL25, CCL26, CCL28, CCL3, CCL4, CCL5, CCL7, CCL8, CCR9, CD1A8, CD1B, CD274, CD28, CD4, CD40LG, CD70, CD74, CD80, CEBPG,
COLEC12, CRIP1, CSF2, CSF3, CST7, CTLA4, CX3CL1, CXCL10, CXCL11, CXCL12, CXCL13, CXCL14, CXCL8, CXCR4, DLA-DQA1, DLA-DRB1, ENDOU, ENPP1, ENPP2, FAS, FASLG, FBN1, FCER1A, FCGR1A, FCGR2B,
FCRL1, FCRL2, FCRL5, FCRLA, FCRLB, GPR25, HLA-DMA, HLA-DMB, HLA-DOA, HLA-DRA, ICAM1, ICAM3, IFNB1, IFNG, IKBKE, IL12A, IL13, IL15, IL18R1, IL1RN, IL2, IL21, IL23A, IL2RA, IL3,
IL36G, IL4, IL5, IL6, IL7, IRAK1BP1, IRF8, LIF, LOC100683099, LOC102156778, LOC106557449, LOC111093726, LOC119876868, LOC478984, LOC480476, LOC480601, LOC490269, LST1, LTB, LTBR, LY86, LYST, MAP3K7, NRROS, OSM,
PNP, PPBP, PRG3, PRG4, PTX3, RAG1, RXFP3, SECTM1, SIRAL1, SMAD6, TGFBR3, THBS1, TLR1, TLR2, TNFSF10, TNFSF11, TNFSF14, TNFSF15, TNFSF18, TNFSF4, TNFSF8, TRAF3IP2, TYROBP, USP25, VTN,
WAS, ZAP70

Genes annotated directly: involved in, IEA; IBA (25):
- CCR1 (chemokine (C-C motif) receptor 1)
- CCR10 (C-C motif chemokine receptor 10)
- CCR2 (C-C motif chemokine receptor 2)
- CCR4 (C-C motif chemokine receptor 4)
- CCR5 (C-C motif chemokine receptor 5)
- CCR6 (C-C motif chemokine receptor 6)
- CCR7 (C-C motif chemokine receptor 7)
- CXCR5 (C-X-C motif chemokine receptor 5)
- DLA-12 (MHC class I DLA-12)
- DLA88 (MHC class I DLA-88)
- EDA (ectodysplasin A)
- IL10 (interleukin 10)
- IL18 (interleukin 18)
- IL1A (interleukin 1 alpha)
- IL1B (interleukin 1 beta)
- IL36B (interleukin 36 beta)
- IL36RN (interleukin 36 receptor antagonist)
- IL38 (interleukin 38)
- LAX1 (lymphocyte transmembrane adaptor 1)
- LTA (lymphotoxin alpha)
- P18466
- TNF (tumor necrosis factor)
- TNFSF12 (tumor necrosis factor (ligand) superfamily, member 12)
- TNFSF13 (TNF superfamily member 13)
- TNFSF13B (TNF superfamily member 13b)

Genes annotated directly: involved in, IBA; IEA (23):
A0A8I3NRG2, A0A8I3S4T9, A0A8I3SA57, ACKR4, AZGP1, CCR3, CCRL2, CD1D, CD86, CX3CR1, CXCR2, CXCR3, CXCR6, DLA-79, FCGRT, FCRL4, FCRL6, IFI44, LAT, LOC490399, PDCD1LG2, PECAM1, XCR1

GO term: immune response
Any immune system process that functions in the calibrated response of an organism to a potential internal or invasive threat.
Identifier: GO:0006955
Parent terms: is a immune system process; is a response to stimulus
Child terms with annotated genes: adaptive immune response (142); organ or tissue specific immune response (24); cell activation involved in immune response (88); immune response in gut-associated lymphoid tissue (2); immune response to tumor cell (2); inflammatory response to antigenic stimulus (14); leukocyte migration involved in immune response (1); humoral immune response (133); type 2 immune response (6); innate immune response (326); immunological memory process (3)
